long-chain fatty acid import across plasma membrane
Sus scrofa, Gene Ontology annotations

The directed movement of a long-chain fatty acid from outside of a cell, across the plasma membrane and into the cytosol. A long-chain fatty acid has an aliphatic tail containing 13 to 22 carbons.

Identifier: GO:0015911
Synonyms: plasma membrane long-chain fatty acid transport
Parent terms: is a long-chain fatty acid import into cell; is a import across plasma membrane; is a fatty acid transmembrane transport
Aspect: biological process
Evidence codes: IEA electronic annotation

Genes annotated directly (2):
- SLC27A1 (solute carrier family 27 member 1): involved in, IEA
- SLC2A1 (solute carrier family 2 member 1): involved in, IEA
